Disease: epithelioid sarcoma
Species: Caenorhabditis elegans
Database: Alliance of Genome Resources disease annotations
Description: A connective tissue cancer that is characterized by the presence of epithelioid cells forming nodular patterns and has material basis in mesenchymal tissue.
Identifier: DOID:6193
Synonyms: epithelioid cell sarcoma; epithelioid sarcomas
Parent terms: is a sarcoma; is a connective tissue cancer; is a mesenchymal cell neoplasm
Evidence codes: IEA electronic annotation

Associated genes (1):
- snfc-5 (SWI/SNF Subunit INI1 DNA binding domain-containing protein): marker via orthology, IEA based on SMARCB1 (Hsa)
